Set: RNA processing (GO:0006396)
Species: Caenorhabditis elegans
Database: WormEnrichr library GO Biological Process AutoRIF Predicted zscore
Set type: genes predicted for the term from their co-expression with genes already linked to it

Genes (200):
adpr-1, agef-1, ama-1, apc-17, arid-1, atg-9, atm-1, attf-3, atx-2, B0511.12, bltp-2, bris-1, C10G11.6, C32D5.10, cand-1, cbp-1, chc-1, cip-2A, cmtr-1, cnk-1, cogc-1, D1044.6, daf-2, dcaf-1, denn-4,
depd-5, dgk-4, dhhc-8, dip-2, dock-11, dog-1, ecps-1, eel-1, egl-27, F41H10.3, F54B3.1, F55F10.1, fhip-1, fnip-2, fzr-1, gap-3, gck-4, gex-3, gsox-1, H05C05.1, hcp-1, hecd-1, hex-3, him-1, hpo-11,
hrpu-1, hum-2, inpp-4B, ints-1, itsn-1, K10C3.4, kin-4, larp-1, lat-1, lem-2, let-363, let-526, let-711, let-765, lin-13, lin-36, lin-38, lin-7, lpd-3, lst-6, luc-7L3, M03C11.3, M04F3.5, M106.2, magu-1,
mask-1, mcd-1, mel-28, mep-1, met-2, mig-38, mrck-1, mtm-10, nhl-2, nmy-2, npp-12, npp-14, npp-21, npp-3, npp-6, npp-7, npp-9, pad-1, par-3, par-4, pcf-11, phka-1, phkb-1, phkg-1, picd-1,
pifk-1A, pigw-1, pis-1, plx-1, pod-1, pole-1, ppm-1.D, pqn-20, pqn-41, pqn-59, pqn-87, prp-8, psme-4, ptc-1, R06F6.8, R148.3, rabx-5, rbc-1, rbc-2, rde-12, reps-1, rga-4, rig-4, rike-1, rme-8,
rrf-3, sam-10, sas-1, sax-7, scc-2, scc-3, scpr-1, sdc-3, sec-16A.1, sel-2, set-16, sfa-1, slmp-1, smc-3, smc-4, snf-6, snrp-200, snx-13, sop-3, sqv-6, src-1, ssl-1, sur-2, T24B8.7, taf-6.2,
tbc-9, tcer-1, ten-1, tftc-1, tmem-131, top-2, top-3B, tra-2, trr-1, tsct-2, tsg-101, ttc-7, ubr-4, ubr-5, ubxn-3, unc-33, unc-34, unc-40, unc-71, usp-3, vab-1, vps-11, vps-15, vps-50, wnk-1,
wve-1, xpd-1, xrn-1, Y35H6.3, Y39A1A.22, Y41D4B.4, Y48G1C.8, Y50D7A.8, Y53F4B.9, Y56A3A.16, Y59A8B.21, Y59C2A.2, Y60A3A.11, Y71F9B.6, Y71G12B.13, Y75B8A.13, Y79H2A.3, Y92H12A.5, zfp-1, zfr-1, ZK688.5, znf-236, zoo-1, zyg-8, zyg-9
